Organism: Drosophila melanogaster
Source: Alliance of Genome Resources disease annotations
Evidence codes: IEA electronic annotation

Associated genes (1):
- Ser (Serrate): implicated via orthology, IEA based on JAG2 (Hsa)

Disease: autosomal recessive limb-girdle muscular dystrophy type 27
An autosomal recessive limb-girdle muscular dystrophy characterized by progressive muscle weakness primarily affecting the lower limbs and resulting in walking difficulty or loss of ambulation that has material basis in homozygous or compound heterozygous mutation in the JAG2 gene on chromosome 14q32.
Identifier: DOID:0061133
Synonyms: LGMDR27; MUSCULAR DYSTROPHY, LIMB-GIRDLE, AUTOSOMAL RECESSIVE 27
Parent terms: is a autosomal recessive limb-girdle muscular dystrophy
